PNLIPRP1 (Homo sapiens): relations recorded in curated interaction databases

PNLIPRP1 interacts with ADGRV1 (IntAct/BioGRID) [PMID 28514442, 33961781]; AQP2 (IntAct/BioGRID) [PMID 32296183]; BEST2 (IntAct/BioGRID) [PMID 32296183]; CACNA2D2 (IntAct/BioGRID) [PMID 28514442, 33961781]; CD79A (IntAct/BioGRID) [PMID 32296183]; CEMIP2 (IntAct/BioGRID) [PMID 28514442, 33961781]; CERS4 (IntAct/BioGRID) [PMID 32296183]; CPLX4 (IntAct/BioGRID) [PMID 32296183]; CREB3 (IntAct/BioGRID) [PMID 21516116]; CYB5R3 (IntAct/BioGRID) [PMID 32296183]; EBP (IntAct/BioGRID) [PMID 32296183]; FAM209A (IntAct/BioGRID) [PMID 32296183]; FFAR2 (IntAct/BioGRID) [PMID 32296183]; GDAP1 (IntAct/BioGRID) [PMID 32296183]; GJA8 (IntAct/BioGRID) [PMID 32296183]; GJB5 (IntAct/BioGRID) [PMID 32296183]; GPR152 (IntAct/BioGRID) [PMID 32296183]; GPR42 (IntAct/BioGRID) [PMID 32296183]; GPX8 (IntAct/BioGRID) [PMID 32296183]; H2BC9 (IntAct/BioGRID) [PMID 30021884]; HNF4A (BIND) [PMID 14988562]; HSD17B13 (IntAct/BioGRID) [PMID 32296183]; ITGA8 (IntAct/BioGRID) [PMID 28514442, 33961781]; KCNJ6 (IntAct/BioGRID) [PMID 32296183]; LEUTX (IntAct/BioGRID) [PMID 32296183].
PNLIPRP1 interacts with LMNA (BioGRID) [PMID 24623722]; LRRC25 (IntAct/BioGRID) [PMID 32296183]; MCFD2 (IntAct/BioGRID) [PMID 32296183]; MEOX2 (BioGRID) [PMID 32296183]; MUC1 (IntAct/BioGRID) [PMID 32296183]; NDUFAF1 (IntAct/BioGRID) [PMID 32296183]; NEMP1 (IntAct/BioGRID) [PMID 32296183]; NPTX1 (IntAct/BioGRID) [PMID 28514442]; PEX12 (IntAct/BioGRID) [PMID 32296183]; RETREG3 (IntAct/BioGRID) [PMID 32296183]; SLC10A6 (IntAct/BioGRID) [PMID 32296183]; SLC16A2 (BioGRID) [PMID 32296183]; SLC18A1 (IntAct/BioGRID) [PMID 32296183]; SLC34A2 (IntAct/BioGRID) [PMID 32296183]; SLC35C2 (IntAct/BioGRID) [PMID 32296183]; SLC39A2 (IntAct/BioGRID) [PMID 32296183]; SLC7A1 (IntAct/BioGRID) [PMID 32296183]; STX1A (IntAct/BioGRID) [PMID 32296183]; TMEM132A (IntAct/BioGRID) [PMID 28514442, 33961781]; TMEM14B (IntAct/BioGRID) [PMID 32296183]; TMEM237 (IntAct/BioGRID) [PMID 32296183]; TMEM31 (BioGRID) [PMID 32296183]; TMPPE (IntAct/BioGRID) [PMID 32296183]; TMX2 (IntAct/BioGRID) [PMID 32296183]; TSPAN8 (IntAct/BioGRID) [PMID 32296183].
PNLIPRP1 interacts with UBR1 (IntAct/BioGRID) [PMID 28514442, 33961781]; UBR2 (IntAct/BioGRID) [PMID 28514442].